phospholipid catabolic process
Mus musculus, Gene Ontology annotations

The chemical reactions and pathways resulting in the breakdown of phospholipids, any lipid containing phosphoric acid as a mono- or diester.

Identifier: GO:0009395
Synonyms: phospholipid breakdown; phospholipid catabolism; phospholipid degradation
Parent terms: is a phospholipid metabolic process; is a lipid catabolic process; is a organophosphate catabolic process
Child terms with annotated genes: sphingomyelin catabolic process (9); farnesyl diphosphate catabolic process (1); glycerophospholipid catabolic process (33); geranylgeranyl diphosphate catabolic process (1); ceramide phosphoethanolamine catabolic process (1)
Aspect: biological process
Evidence codes: IBA biological aspect of ancestor; IDA direct assay; IEA electronic annotation; IMP mutant phenotype; ISO sequence orthology; ISS sequence or structural similarity; TAS traceable author statement

Genes annotated directly (10):
- Abhd12 (abhydrolase domain containing 12): involved in, IMP PMID:25580854; IDA PMID:30237167; IEA; ISO
- Abhd6 (abhydrolase domain containing 6): involved in, IDA PMID:24095738
- Angptl3 (angiopoietin-like 3): involved in, IBA; IEA; ISO
- Apoa2 (apolipoprotein A-II): involved in, IEA; ISO
- Enpp2 (ectonucleotide pyrophosphatase/phosphodiesterase 2): involved in, IEA; ISO
- Pla2g1b (phospholipase A2, group IB, pancreas): acts upstream of or within, TAS PMID:11266383
- Pla2g2c (phospholipase A2, group IIC): acts upstream of or within, ISO PMID:8083202 | involved in, ISO
- Pld1 (phospholipase D1): involved in, IBA; ISO
- Pld2 (phospholipase D2): involved in, IBA; ISO
- Pnliprp2 (pancreatic lipase-related protein 2): involved in, ISS; IBA; ISO

Genes annotated directly: involved in, IEA (8):
- Pla2g4a (phospholipase A2, group IVA (cytosolic, calcium-dependent))
- Pla2g4b (phospholipase A2, group IVB (cytosolic))
- Pla2g4c (phospholipase A2, group IVC (cytosolic, calcium-independent))
- Pla2g4d (phospholipase A2, group IVD)
- Pla2g4e (phospholipase A2, group IVE)
- Pla2g4f (phospholipase A2, group IVF)
- Plcg1 (phospholipase C, gamma 1)
- Plcg2 (phospholipase C, gamma 2)

Further genes annotated to more specific terms (33):
- Smpd2 (sphingomyelin phosphodiesterase 2, neutral)
- Asah1 (N-acylsphingosine amidohydrolase 1)
- Pla2g5 (phospholipase A2, group V)
- Gpcpd1 (glycerophosphocholine phosphodiesterase 1)
- Etnppl (ethanolamine phosphate phospholyase)
- Prdx6b (peroxiredoxin 6B)
- Abhd16b (abhydrolase domain containing 16B)
- Plb1 (phospholipase B1)
- Inpp5f (inositol polyphosphate-5-phosphatase F)
- Abhd12b (abhydrolase domain containing 12B)
- Pemt (phosphatidylethanolamine N-methyltransferase)
- Pla2g10 (phospholipase A2, group X)
- Synj1 (synaptojanin 1)
- Pla2g7 (phospholipase A2, group VII (platelet-activating factor acetylhydrolase, plasma))
- Plcb1 (phospholipase C, beta 1)
- Smpdl3b (sphingomyelin phosphodiesterase, acid-like 3B)
- Abhd16a (abhydrolase domain containing 16A)
- Smpd1 (sphingomyelin phosphodiesterase 1, acid lysosomal)
- Gdpd1 (glycerophosphodiester phosphodiesterase domain containing 1)
- Pla2g6 (phospholipase A2, group VI)
- Pnpla7 (patatin-like phospholipase domain containing 7)
- Gdpd3 (glycerophosphodiester phosphodiesterase domain containing 3)
- Psap (prosaposin)
- Pla2g15 (phospholipase A2, group XV)
- Pnpla8 (patatin-like phospholipase domain containing 8)
- Plpp6 (phospholipid phosphatase 6)
- Smpd4 (sphingomyelin phosphodiesterase 4)
- Smpd5 (sphingomyelin phosphodiesterase 5)
- Plcb3 (phospholipase C, beta 3)
- Prdx6 (peroxiredoxin 6)
- Smpd3 (sphingomyelin phosphodiesterase 3, neutral)
- Lipc (lipase C, hepatic type)
- Enpp7 (ectonucleotide pyrophosphatase/phosphodiesterase 7)
